PD226390
Homo sapiens, Probes & Drugs

Targets (6):
- HTT (huntingtin): biochemical pActivity 4.8
- L3MBTL1 (L3MBTL histone methyl-lysine binding protein 1): biochemical pActivity 4.8
- LMNA (lamin A/C): biochemical pActivity 4.6
- MAPK1 (mitogen-activated protein kinase 1): biochemical pActivity 4.5
- MAPT (microtubule associated protein tau): biochemical pActivity 4.78
- SKA: biochemical pActivity 5.5
